Transcription factor: TFDP2 (transcription factor Dp-2)
Species: Homo sapiens
Database: ChEA3 tissue library, liver
Content: genes co-expressed with the factor in samples of this tissue

Co-expressed genes (300):
MCM8, LMO2, KIF15, POLQ, BLM, HPGDS, CERKL, BRCA2, ITGA4, RAPGEF2, RBL1, KNTC1, ZGRF1, SMC2, WDHD1, ATP6V0A2, HLTF, RHAG, CCP110, TAF4B, USP15, USP24, SPN, DPY19L2P1, PPIP5K2,
KIF11, BMP2K, FBXO5, MPHOSPH9, KCNH2, RFESD, PLK4, KIT, CENPE, RBBP8P1, EPB41, RIF1, KNL1, NPAT, CENPF, CPOX, ADD2, H1-3, H1-4, RAG2, ICAM4, PHF6, TAFA2, SPTA1, ASIC4,
ANK1, SLC25A37, NCAPG, KBTBD8, CEP192, RNF144A, SPTB, H2BC14, TFRC, ZNF451, ZNF850, MIS18BP1, H1-2, KIF18A, MMS22L, HMGB2, SLC25A21, CEP295, HBG2, DNAJC6, STAP1, FANCM, ASPM, TAL1, EZH1,
PABPC1P1, CEP97, H2BC27P, LDB1, CKAP2, FANCD2, TMPO, H1-5, MDN1, BTRC, MRE11, RP13-228J13.6, HMMR, GAB1, ARHGAP19, STAT5A, AC092641.2, RP11-107K17.2, SMC4, AMMECR1, NUSAP1, UBAC1, CA8, NBAS, LRBA,
TRIM59, DPY19L2, BRIP1, SOFU1, GYPB, ATP11B, CPA3, CRYBA4, H2AC21, KIF24, LXN, LBR, WDR76, U2SURP, MCM10, H4C5, ERMAP, KEL, ESCO2, RP11-831F12.3, YOD1, UROS, GYPE, SIGLEC6, JARID2,
CIP2A, NDC80, KIF14, MYB, FANCI, MKI67, CHEK1, ERFE, SPATA9, CENPC, GYPA, SACK1A, EZH2, MFHAS1, HELLS, RSL24D1P8, ABCB10, H2AC18, FRYL, H2AC10P, KLF1, RP11-381E24.1, DCUN1D1, ZNF551, WSCD2,
DTL, ST8SIA6, QTRT1P1, UBR1, FECH, EPS15, RP11-474L11.5, DHFRP1, AFG2A, ORC1, PDIK1L, ZNF175, SHLD2P2, KIF20B, GYPC, RP11-95I19.2, WAPL, BRCA1, KDM3B, FUBP1, EXO1, OR2L9P, IL9R, CYTL1, RP11-451F14.1,
DLGAP5, RP4-814D15.1, PRG2, CDC27, CD36, RP11-575G13.2, AC073850.6, VRK1, PAPOLG, USP32, CEP152, ZNF207, CCNA2, CFAP77, KREMEN1, ARHGAP11A, DHX9, KCTD9P1, TTK, H3C4, DPRXP1, NUP133, SEPTIN14P12, ANAPC1, RP11-20B24.3,
ALMS1, H4C11, SYCP2L, STIL, AC004381.6, XK, GPR52, CDC7, HBS1L, NRSN1, IFNK, GAPVD1, TOP2A, ZNF227, RP11-430C7.2, CNTRL, GMPS, TGS1, H3C11, MAS1LP1, HMGB1P30, NSD2, CKAP5, GAD1, PCF11,
TICRR, BUB1, HAUS6, H2BC9, RP11-506H20.2, ANKLE1, NUP153, CCDC144CP, KIAA0586, WNK3, RANBP2, CKAP2L, CENPU, XPO4, TAF8, RP11-549L6.2, SASS6, TAS2R64P, HBBP1, MTREX, H2BC26, CTB-78O21.1, ALAS2, NEMP1, RP11-673E1.3,
ZNF724, LMNB1, MSH6, PCM1, RP11-381E24.4, ATAD5, DCP2, DCAF16, MCM4, MORC3, TMED8, HK1, RAD51AP1, HNRNPA1, RP11-712B9.6, DEK, OR2AT4, AC005477.1, FANCB, RP11-432B6.1, SLC4A1, AUNIP, IFT80, HEATR1, GCM2,
CDCA2, VWA5A, GAB3, POLE2, MGA, LARS1, ICE2, TRA2B, RP11-65B23.5, TOPBP1, ELMO1, TOP2B, OR2X1P, PDS5B, SRSF1, ITM2BP1, USP37, FNIP1, RP11-174F8.1, CIT, H2BC12, RP13-228J13.8, H4C14, DDX18P5, CDC25A
